microRNA: mmu-miR-669c-5p
Species: Mus musculus
Database: DIANA-TarBase v9

Targets supported by HITS-CLIP (273):
Tomm70a, Vps13b, Ago2, Nek7, Arhgdib, Arid2, Setdb1, Copa, Dcaf13, Vps13a, Tnpo1, Crebrf, Zmynd8, Larp4b, Dhx36, Ddost, Zfp871, Sp3, Nup58, Atp6v0d1, Lef1, Itpr3, Fam117a, Gemin5, Cnbp,
Stk17b, Pak2, Ankrd11, Smchd1, Frs2, Smad3, Tram1, Ddx1, Trp53bp1, Cdk17, Csnk1d, Acbd5, Zfp143, Myc, Exoc7, Zfp207, Scarb2, Nub1, B230219D22Rik, Rps2, Cep170, Skic3, Ptch1, Rgs3, Scd2,
Rap1gds1, Hapstr1, Ubap2l, Ckap5, Copb1, Zdhhc21, Dock8, Gstt1, Emsy, Stambp, Arnt, Srrm1, Tnfaip3, Cd200, Dhcr7, Rap1b, Phf6, Srrm2, Gmps, Cnot4, Setd5, Abhd17c, Ambra1, Slc25a36, Usp39,
Crls1, Hectd1, Creb3l2, Usp28, Fbxw11, Trio, Akirin1, Cdk6, Slc6a6, Ppp1r12a, Zfp638, Bptf, Fus, Wdr26, Tagln2, Chd4, St8sia6, Psme4, Amz2, Gramd1b, Rock1, Cd99l2, Ccdc186, Aff3, Tbc1d12,
Zbtb38, Dnajb12, Uimc1, Zfp948, Rnf181, Myo9a, Thoc2, Mkln1, Taok1, Tpr, Impdh2, Rsrp1, Tob1, Xrn2, Ankhd1, Shisa5, Heatr5b, Trim32, Usp14, Rasa2, Nampt, Mindy2, Abce1, Dnajc3, Ccnc,
Kif5b, Usp32, Iqgap1, Cd164, Psmb8, Rnf130, Prc1, Tab2, Gls, Slc25a27, Cbarp, Top2b, Trib1, Rbm39, Agfg1, Canx, Lnpep, Tiparp, Ppp4r3a, Trp53rkb, Ripor2, Cdc73, Nsun6, Txk, Tbl2,
Hivep2, Kif11, Kif21b, Aldoart1, Pnpt1, Klf9, Ncoa4, Eif2ak4, Herc2, Cdk12, Usp1, Pkp4, Yes1, Pfkfb3, Sesn1, Tbl1xr1, Casc3, Tbc1d23, Ets1, H3f3b, Srpk1, Acly, Rbbp4, Sf3b3, Prpf8,
Mbnl1, Rbm14, Tnrc6a, Rps5, Crk, Dicer1, Poglut1, Nsmaf, Smc2, Rbm27, Zbtb7a, Maml2, Ddx6, Arfgef1, Vps54, Ift57, Pank4, Cd74, Tiprl, Samhd1, Fam120a, Morc2a, Pank3, Uty, mt-Nd5,
Pum1, Cwc22, Ccdc137, Trim34a, Leng8, Klhl24, Klhl5, Qser1, Pcm1, Fam168a, Dnajc2, Zfp54, C2cd5, Rps6ka3, Brwd3, Wasf2, Psmd12, Arid1a, Stk26, Itgb7, Entpd6, Nkiras2, Galk2, Pcnx3, Adnp,
Gnpat, Stat1, Ccdc82, Hnrnpd, mt-Cytb, Serbp1, Hibadh, Ccdc47, Il7r, Msl2, Zfp654, Ccnt1, Psme2b, Cul4b, Ago3, Hk1, Ankrd17, Ltn1, Mex3c, Fndc3a, Esyt1, Setd2, Arhgap25, Fchsd2, Tbpl1,
Ranbp2, Morc3, Rere, Birc6, Map3k3, Egr1, Dusp4, Tasor2, Gtpbp1, Rragc, Filip1l, Tiam1, Huwe1, Lpcat3, Wapl, Polr2b, Ncapd3, Pkn2, Ubr1, Creb1, Gtf2i, Tnfsf8, Faf2
